Organism: Homo sapiens
Source: miEAA, GO Annotations indirect mature

microRNAs (78):
hsa-let-7a-5p hsa-let-7c-5p hsa-miR-1-3p hsa-miR-124-3p hsa-miR-1273h-5p hsa-miR-149-3p hsa-miR-17-3p hsa-miR-192-5p hsa-miR-204-5p hsa-miR-218-5p hsa-miR-223-5p hsa-miR-24-3p hsa-miR-26b-5p hsa-miR-30a-5p hsa-miR-30b-3p hsa-miR-30c-1-3p hsa-miR-30c-2-3p hsa-miR-30c-5p hsa-miR-31-5p hsa-miR-3122 hsa-miR-3170 hsa-miR-320a-3p hsa-miR-338-3p hsa-miR-342-5p hsa-miR-34a-5p
hsa-miR-34c-5p hsa-miR-3650 hsa-miR-3689a-3p hsa-miR-3689b-3p hsa-miR-3689c hsa-miR-383-3p hsa-miR-3913-5p hsa-miR-4260 hsa-miR-4284 hsa-miR-4455 hsa-miR-4464 hsa-miR-449a hsa-miR-449b-5p hsa-miR-450a-1-3p hsa-miR-450a-2-3p hsa-miR-4643 hsa-miR-4651 hsa-miR-466 hsa-miR-4664-5p hsa-miR-4728-5p hsa-miR-4748 hsa-miR-4789-3p hsa-miR-486-3p hsa-miR-541-3p hsa-miR-5572
hsa-miR-5693 hsa-miR-574-5p hsa-miR-608 hsa-miR-6089 hsa-miR-6513-5p hsa-miR-654-5p hsa-miR-6737-5p hsa-miR-6740-5p hsa-miR-6747-5p hsa-miR-6769a-5p hsa-miR-6769b-5p hsa-miR-6779-5p hsa-miR-6780a-5p hsa-miR-6785-5p hsa-miR-6788-5p hsa-miR-6793-3p hsa-miR-6799-5p hsa-miR-6812-5p hsa-miR-6819-5p hsa-miR-6855-5p hsa-miR-6867-5p hsa-miR-6883-5p hsa-miR-7106-5p hsa-miR-7977 hsa-miR-887-5p
hsa-miR-92a-2-5p hsa-miR-95-5p hsa-miR-98-5p

microRNA set: tube development (GO:0035295)
